# splicing factor binding

Organism: Candida albicans SC5314
Source: Gene Ontology annotations
Aspect: molecular function
Evidence codes: IMP mutant phenotype

Binding to a protein involved in the process of removing sections of the primary RNA transcript to form the mature form of the RNA.

Genes annotated directly (1):
- YSF3: enables, IMP PMID:41105619

Identifier: GO:1990935
Parent terms: is a protein binding
